# cardiolipin binding

Organism: Canis lupus familiaris
Source: Gene Ontology annotations
Aspect: molecular function
Evidence codes: IEA electronic annotation; ISS sequence or structural similarity

Binding to cardiolipin.

Genes annotated directly (2):
- RPE65 (retinoid isomerohydrolase RPE65): enables, ISS
- UCP1 (uncoupling protein 1): enables, IEA; ISS

Genes annotated directly: enables, IEA (7):
- GSDMD (gasdermin D)
- UQCC3 (ubiquinol-cytochrome c reductase complex assembly factor 3)
- STOML2 (stomatin like 2)
- PLEKHN1 (pleckstrin homology domain containing N1)
- GSDME (gasdermin E)
- ATP8B1 (ATPase phospholipid transporting 8B1)
- SPATA18 (spermatogenesis associated 18)

Identifier: GO:1901612
Parent terms: is a phosphatidylglycerol binding
